microRNA set: sphingolipid catabolic process (GO:0030149)
Species: Mus musculus
Database: miEAA, GO Annotations indirect mature

microRNAs (2):
- mmu-miR-340-5p
- mmu-miR-7b-5p
